# Testicular dysfunction

Organism: Homo sapiens
Source: DisGeNET, all sources
Class: Disease or Syndrome

Score below 0.1, mostly text-mined (13):
- ABCD1 (ATP binding cassette subfamily D member 1)
- ESR1 (estrogen receptor 1)
- ESR2 (estrogen receptor 2)
- INS (insulin)
- LEP (leptin)
- LEPR (leptin receptor)
- NUCB2 (nucleobindin 2)
- SHBG (sex hormone binding globulin)
- TLR4 (toll like receptor 4)
- ADIPOQ (adiponectin, C1Q and collagen domain containing)
- MAMLD1 (mastermind like domain containing 1)
- KISS1R (KISS1 receptor)
- MSH4 (mutS homolog 4)

UMLS: C0405581
